MP_ABSENT_MEGAKARYOCYTES
Mus musculus, MSigDB 2026.2.Mm, Mammalian Phenotype Ontology

absence of the giant 50 to 100 micron diameter cells with greatly lobulated nuclei found in the bone marrow; mature blood platelets are released from their cytoplasm

Exact source: MP:0008253

Members (5):
- Cbfb (core binding factor beta)
- Ikbkg (inhibitor of kappaB kinase gamma)
- Med1 (mediator complex subunit 1)
- Meis1 (Meis homeobox 1)
- Mpl (Mpl proto-oncogene, thrombopoietin receptor)
